GO term: hormone biosynthetic process
Species: Gallus gallus
Database: Gene Ontology annotations
Description: The chemical reactions and pathways resulting in the formation of any hormone, naturally occurring substances secreted by specialized cells that affects the metabolism or behavior of other cells possessing functional receptors for the hormone.
Identifier: GO:0042446
Synonyms: hormone anabolism; hormone biosynthesis; hormone formation; hormone synthesis
Parent terms: is a biosynthetic process; is a hormone metabolic process
Child terms with annotated genes: C21-steroid hormone biosynthetic process (6); androgen biosynthetic process (6); estrogen biosynthetic process (7); mineralocorticoid biosynthetic process (1); melatonin biosynthetic process (2)
Aspect: biological process
Evidence codes: IBA biological aspect of ancestor; IEA electronic annotation; ISS sequence or structural similarity

Genes annotated directly (4):
- CYP1A1 (cytochrome P450, family 1, subfamily A, polypeptide 1): involved in, IBA
- CYP17A1 (cytochrome P450 family 17 subfamily A member 1): involved in, IBA; IEA; ISS
- CHST8 (carbohydrate sulfotransferase 8): involved in, IEA
- CYP1A2 (cytochrome P450, family 1, subfamily A, polypeptide 2): involved in, IBA

Further genes annotated to more specific terms (18):
- AANAT (aralkylamine N-acetyltransferase)
- ASMT (acetylserotonin O-methyltransferase)
- CACNA1H (calcium voltage-gated channel subunit alpha1 H)
- CYP11A1 (cytochrome P450 family 11 subfamily A member 1)
- CYP19A1 (cytochrome P450 family 19 subfamily A member 1)
- CYP24A1 (cytochrome P450 family 24 subfamily A member 1)
- CYP27A1 (cytochrome P450 family 27 subfamily A member 1)
- CYP27C1 (cytochrome P450 family 27 subfamily C member 1)
- DHRS11 (dehydrogenase/reductase 11)
- HSD17B1 (hydroxysteroid 17-beta dehydrogenase 1)
- HSD17B12 (hydroxysteroid (17-beta) dehydrogenase 12)
- HSD17B2 (hydroxysteroid 17-beta dehydrogenase 2)
- HSD17B3 (hydroxysteroid 17-beta dehydrogenase 3)
- HSD17B7 (hydroxysteroid 17-beta dehydrogenase 7)
- MED1 (mediator complex subunit 1)
- RDH8L2 (retinol dehydrogenase 8 like 2)
- SRD5A2 (steroid 5 alpha-reductase 2)
- STAR (steroidogenic acute regulatory protein)
